PMC4107035 F2
Homo sapiens, Enrichr library PFOCR Pathways 2023

Study: PMC4107035
Set type: genes read from a pathway figure of a published paper
Resource: https://pfocr.wikipathways.org/

Genes (9):
- GRB2 (growth factor receptor bound protein 2)
- MTOR (mechanistic target of rapamycin kinase)
- NF1 (neurofibromin 1)
- PDK1 (pyruvate dehydrogenase kinase 1)
- RHEB (Ras homolog, mTORC1 binding)
- STAMBP (STAM binding protein)
- STRADA (STE20 related adaptor alpha)
- TSC1 (TSC complex subunit 1)
- TSC2 (TSC complex subunit 2)
